# protein tyrosine kinase activity

Organism: Escherichia coli K-12
Source: Gene Ontology annotations
Aspect: molecular function
Evidence codes: IBA biological aspect of ancestor; IDA direct assay; IEA electronic annotation

Catalysis of the reaction: ATP + a protein tyrosine = ADP + protein tyrosine phosphate.

Genes annotated directly (5):
- wzc (protein-tyrosine kinase Wzc): enables, IDA PMID:10348860; IBA; IEA
- fepE (polysaccharide co-polymerase family protein FepE): enables, IBA
- wzzE (enterobacterial common antigen polysaccharide co-polymerase): enables, IBA
- etk (protein-tyrosine kinase Etk): enables, IDA PMID:10369665; IBA; IEA
- wzzB (O-antigen co-polymerase): enables, IBA

Identifier: GO:0004713
Synonyms: protein-tyrosine kinase activity
Parent terms: is a protein kinase activity
